AT5G05790 (part 1 of 2)
Arabidopsis thaliana, AGRIS AtRegNet

DAP-seq targets, PMID 27203113 (3273):
A/N-InvD, AAE14, AAE17, AAO2, AAPT1, AATP1, ABA3, ABA4, ABCA7, ABCB20, ABCC12, ABCF1, ABCG11, ABCG30, ABCG38, ABCG42, ABCG43, ABCI15, ABCI18, ABI3, ABIL2, ABS2, ACA1, ACL5, ACO2,
ACO3, ACR1, ACR11, ACR12, ACR4, ACR5, ACS, ACS11, ACX1, ACX2, ACX3, ACX4, ADF2, ADF3, ADH1, ADL6, AFH1, AFP1, AGD15, AGL24, AGL46, AGL62, AGL95, AGL99, AGO1,
AGO10, AGO2, AGO6, AGP21, AGP9, AHL1, AIG2, AIM1, ALDH10A9, ALDH2B7, ALIS1, ALPHA-VPE, ALY3, ANK, ANL2, AO, AOP1, AOP3, AP4.3A, APC10, APC2, APE2, APG5, APG8H, APK,
APL4, APM1, APO1, APR1, APRR2, APS3, AR781, ARA1, ARA7, ARF14, ARF1A1C, ARGAH2, ARI1, ARI4, ARK2, ARL, ARL1, ARL2, ARO4, ArRABA1h, ASD1, ASG2, ASML2, AT1G01225, AT1G01320,
AT1G01355, AT1G01490, AT1G02160, AT1G02620, AT1G02681, AT1G02760, AT1G02960, AT1G03010, AT1G03070, AT1G03106, AT1G03180, AT1G03220, AT1G03320, AT1G03370, AT1G03590, AT1G03610, AT1G03620, AT1G03720, AT1G03910, AT1G03990, AT1G04090, AT1G04290, AT1G04300, AT1G04500, AT1G04625,
AT1G04670, AT1G04700, AT1G05140, AT1G05150, AT1G05291, AT1G05310, AT1G05577, AT1G06070, AT1G06210, AT1G06240, AT1G06580, AT1G06630, AT1G06760, AT1G06900, AT1G07120, AT1G07160, AT1G07210, AT1G07280, AT1G07615, AT1G07700, AT1G07795, AT1G07940, AT1G07985, AT1G08005, AT1G08125,
AT1G08400, AT1G08530, AT1G08592, AT1G08800, AT1G09060, AT1G09195, AT1G09310, AT1G09460, AT1G09680, AT1G09710, AT1G09750, AT1G10090, AT1G10280, AT1G10330, AT1G10455, AT1G10586, AT1G10682, AT1G10717, AT1G10740, AT1G10770, AT1G11070, AT1G11360, AT1G11370, AT1G11410, AT1G11730,
AT1G11920, AT1G11930, AT1G12230, AT1G12310, AT1G12440, AT1G12450, AT1G12540, AT1G12720, AT1G12725, AT1G12830, AT1G12870, AT1G12930, AT1G13130, AT1G13230, AT1G13448, AT1G13630, AT1G13635, AT1G13650, AT1G13780, AT1G13830, AT1G13880, AT1G14048, AT1G14090, AT1G14170, AT1G14220,
AT1G14580, AT1G15470, AT1G15650, AT1G16930, AT1G17010, AT1G17030, AT1G17345, AT1G17680, AT1G17744, AT1G18090, AT1G18485, AT1G18680, AT1G18810, AT1G18830, AT1G18960, AT1G18990, AT1G19040, AT1G19070, AT1G19210, AT1G19396, AT1G19690, AT1G19720, AT1G19880, AT1G20300, AT1G20640,
AT1G20720, AT1G20740, AT1G20920, AT1G20925, AT1G20967, AT1G20970, AT1G21060, AT1G21200, AT1G21370, AT1G21560, AT1G21780, AT1G22000, AT1G22080, AT1G22110, AT1G22160, AT1G22330, AT1G22350, AT1G22550, AT1G22580, AT1G22970, AT1G23037, AT1G23330, AT1G23350, AT1G23390, AT1G23520,
AT1G23570, AT1G23980, AT1G24060, AT1G24267, AT1G24420, AT1G24733, AT1G25275, AT1G25390, AT1G25480, AT1G26160, AT1G26170, AT1G26815, AT1G26890, AT1G27050, AT1G27100, AT1G27180, AT1G28080, AT1G28180, AT1G28260, AT1G28304, AT1G29041, AT1G29220, AT1G29480, AT1G29660, AT1G29820,
AT1G29840, AT1G29960, AT1G29980, AT1G30090, AT1G30180, AT1G30282, AT1G30390, AT1G30475, AT1G30670, AT1G30690, AT1G31040, AT1G31072, AT1G31274, AT1G31300, AT1G31730, AT1G31760, AT1G31840, AT1G31900, AT1G32385, AT1G32670, AT1G32710, AT1G32740, AT1G32975, AT1G33050, AT1G33055,
AT1G33360, AT1G33610, AT1G33612, AT1G33760, AT1G33813, AT1G33890, AT1G34010, AT1G34080, AT1G34100, AT1G34160, AT1G34220, AT1G34240, AT1G34315, AT1G34340, AT1G34510, AT1G34560, AT1G34640, AT1G35050, AT1G35186, AT1G35210, AT1G35420, AT1G35465, AT1G35535, AT1G35590, AT1G35610,
AT1G35640, AT1G35647, AT1G35735, AT1G35760, AT1G35820, AT1G35960, AT1G36070, AT1G36185, AT1G36230, AT1G36305, AT1G36320, AT1G36510, AT1G36622, AT1G36690, AT1G36936, AT1G36970, AT1G37020, AT1G37050, AT1G37933, AT1G37999, AT1G40230, AT1G41755, AT1G41775, AT1G41835, AT1G41850,
AT1G42050, AT1G42300, AT1G42440, AT1G42460, AT1G42700, AT1G42727, AT1G42816, AT1G42852, AT1G42960, AT1G43030, AT1G43040, AT1G43150, AT1G43270, AT1G43502, AT1G43575, AT1G43630, AT1G43760, AT1G43777, AT1G43781, AT1G43835, AT1G44050, AT1G44060, AT1G44075, AT1G44080, AT1G44094,
AT1G44120, AT1G44130, AT1G44510, AT1G44790, AT1G44835, AT1G45000, AT1G45015, AT1G45246, AT1G47300, AT1G47320, AT1G47530, AT1G47650, AT1G47740, AT1G47910, AT1G47946, AT1G47970, AT1G48280, AT1G48330, AT1G48390, AT1G48400, AT1G48610, AT1G48780, AT1G49032, AT1G49170, AT1G49200,
AT1G49250, AT1G49260, AT1G49405, AT1G49440, AT1G49450, AT1G49460, AT1G49920, AT1G49975, AT1G50380, AT1G50400, AT1G50630, AT1G50670, AT1G50732, AT1G50930, AT1G50950, AT1G51000, AT1G51080, AT1G51120, AT1G51130, AT1G51370, AT1G51400, AT1G51820, AT1G51910, AT1G52130, AT1G52210,
AT1G52610, AT1G52810, AT1G52820, AT1G53100, AT1G53250, AT1G53543, AT1G53550, AT1G53560, AT1G53770, AT1G53780, AT1G54380, AT1G54440, AT1G54445, AT1G54450, AT1G54740, AT1G54860, AT1G54950, AT1G55220, AT1G55360, AT1G55390, AT1G55410, AT1G55440, AT1G55470, AT1G56390, AT1G56418,
AT1G56520, AT1G56675, AT1G57565, AT1G58110, AT1G58130, AT1G59880, AT1G60010, AT1G60370, AT1G60380, AT1G60700, AT1G60900, AT1G60913, AT1G61080, AT1G61320, AT1G61360, AT1G61700, AT1G61740, AT1G61770, AT1G61790, AT1G61840, AT1G61850, AT1G62090, AT1G62130, AT1G62220, AT1G62290,
AT1G62760, AT1G62780, AT1G62935, AT1G63060, AT1G63080, AT1G63105, AT1G63140, AT1G63210, AT1G63310, AT1G63430, AT1G63540, AT1G63640, AT1G63790, AT1G63820, AT1G63855, AT1G64065, AT1G64107, AT1G64150, AT1G64190, AT1G64340, AT1G64405, AT1G64430, AT1G64470, AT1G64490, AT1G64600,
AT1G64628, AT1G65010, AT1G65130, AT1G65160, AT1G65170, AT1G65180, AT1G65200, AT1G65220, AT1G65230, AT1G65760, AT1G65780, AT1G66245, AT1G66260, AT1G66290, AT1G66345, AT1G66450, AT1G66475, AT1G66540, AT1G66620, AT1G66650, AT1G66720, AT1G66890, AT1G67150, AT1G67390, AT1G67410,
AT1G67420, AT1G67785, AT1G67856, AT1G67930, AT1G67950, AT1G68110, AT1G68140, AT1G68180, AT1G68200, AT1G68220, AT1G68330, AT1G68340, AT1G68440, AT1G68500, AT1G68580, AT1G68710, AT1G68780, AT1G69070, AT1G69090, AT1G69430, AT1G69480, AT1G69485, AT1G69570, AT1G69572, AT1G69800,
AT1G69910, AT1G70000, AT1G70190, AT1G70200, AT1G70400, AT1G70518, AT1G70590, AT1G70630, AT1G70770, AT1G70820, AT1G71110, AT1G71235, AT1G71410, AT1G71840, AT1G72060, AT1G72200, AT1G72270, AT1G72640, AT1G72780, AT1G72820, AT1G73440, AT1G74470, AT1G74770, AT1G75180, AT1G75260,
AT1G75490, AT1G75530, AT1G75550, AT1G76185, AT1G76230, AT1G76405, AT1G76590, AT1G76620, AT1G76700, AT1G76810, AT1G76820, AT1G76870, AT1G76965, AT1G77290, AT1G77500, AT1G77640, AT1G77650, AT1G77655, AT1G77810, AT1G77932, AT1G77940, AT1G78010, AT1G78110, AT1G78170, AT1G78200,
AT1G78450, AT1G78500, AT1G78760, AT1G78890, AT1G79030, AT1G79240, AT1G79520, AT1G79950, AT1G80133, AT1G80290, AT1G80780, AT2G01023, AT2G01060, AT2G01400, AT2G01440, AT2G01810, AT2G01900, AT2G02050, AT2G02830, AT2G02835, AT2G02840, AT2G03100, AT2G03250, AT2G03650, AT2G03660,
AT2G03750, AT2G03860, AT2G03933, AT2G04090, AT2G04190, AT2G04260, AT2G04400, AT2G04570, AT2G05020, AT2G05025, AT2G05084, AT2G05120, AT2G05150, AT2G05200, AT2G05350, AT2G05500, AT2G05590, AT2G05700, AT2G05750, AT2G05760, AT2G05780, AT2G05812, AT2G05914, AT2G05920, AT2G05950,
AT2G06000, AT2G06002, AT2G06180, AT2G06296, AT2G06500, AT2G06720, AT2G06830, AT2G06902, AT2G06904, AT2G06906, AT2G07030, AT2G07220, AT2G07240, AT2G07540, AT2G07550, AT2G07570, AT2G07730, AT2G07744, AT2G07789, AT2G07806, AT2G07981, AT2G08986, AT2G09187, AT2G09388, AT2G09820,
AT2G09830, AT2G09838, AT2G09850, AT2G10180, AT2G10205, AT2G10260, AT2G10270, AT2G10420, AT2G10760, AT2G10910, AT2G10950, AT2G11010, AT2G11190, AT2G11290, AT2G11330, AT2G11350, AT2G11410, AT2G11462, AT2G11530, AT2G11610, AT2G11626, AT2G11630, AT2G11660, AT2G11690, AT2G11778,
AT2G11910, AT2G12340, AT2G12385, AT2G12390, AT2G12460, AT2G12462, AT2G12630, AT2G12770, AT2G13150, AT2G13274, AT2G13280, AT2G13310, AT2G13470, AT2G13490, AT2G13520, AT2G13580, AT2G13700, AT2G13895, AT2G14040, AT2G14045, AT2G14090, AT2G14110, AT2G14190, AT2G14420, AT2G14450,
AT2G14570, AT2G14590, AT2G14595, AT2G14600, AT2G14793, AT2G14835, AT2G14850, AT2G14880, AT2G15017, AT2G15060, AT2G15280, AT2G15770, AT2G15810, AT2G15815, AT2G15880, AT2G16050, AT2G16080, AT2G16140, AT2G16220, AT2G16250, AT2G16365, AT2G16510, AT2G16560, AT2G16586, AT2G16690,
AT2G16880, AT2G16940, AT2G16990, AT2G17110, AT2G17410, AT2G17910, AT2G17920, AT2G18110, AT2G18180, AT2G18560, AT2G18850, AT2G19090, AT2G19180, AT2G19540, AT2G19582, AT2G19710, AT2G19840, AT2G19960, AT2G20030, AT2G20050, AT2G20100, AT2G20320, AT2G20330, AT2G20720, AT2G20830,
AT2G21250, AT2G21260, AT2G21430, AT2G21580, AT2G21920, AT2G22030, AT2G22088, AT2G22200, AT2G22230, AT2G22335, AT2G22350, AT2G22360, AT2G22482, AT2G22690, AT2G22790, AT2G22795, AT2G22821, AT2G22955, AT2G23093, AT2G23100, AT2G23330, AT2G23390, AT2G23840, AT2G23970, AT2G24140,
AT2G24165, AT2G24550, AT2G24560, AT2G24800, AT2G25015, AT2G25150, AT2G25200, AT2G25330, AT2G25605, AT2G25640, AT2G25780, AT2G25890, AT2G25910, AT2G25920, AT2G25970, AT2G26030, AT2G26680, AT2G26940, AT2G27130, AT2G27160, AT2G27180, AT2G27260, AT2G27700, AT2G27730, AT2G27830,
AT2G27950, AT2G28120, AT2G28150, AT2G28280, AT2G28400, AT2G28426, AT2G29910, AT2G30020, AT2G30032, AT2G30105, AT2G30660, AT2G30720, AT2G30942, AT2G31370, AT2G31820, AT2G32310, AT2G32500, AT2G32640, AT2G32850, AT2G33160, AT2G33180, AT2G33190, AT2G33250, AT2G33350, AT2G33435,
AT2G33630, AT2G33730, AT2G33930, AT2G34240, AT2G34585, AT2G34610, AT2G34740, AT2G34835, AT2G34890, AT2G34970, AT2G35170, AT2G35220, AT2G35680, AT2G35945, AT2G36360, AT2G36700, AT2G36770, AT2G36895, AT2G36970, AT2G37035, AT2G37140, AT2G37370, AT2G37470, AT2G37600, AT2G37670,
AT2G37900, AT2G37960, AT2G37990, AT2G38000, AT2G38090, AT2G38250, AT2G38370, AT2G38630, AT2G38870, AT2G38970, AT2G38990, AT2G39000, AT2G39210, AT2G39240, AT2G39320, AT2G39400, AT2G39445, AT2G39560, AT2G39782, AT2G39850, AT2G39980, AT2G40110, AT2G40116, AT2G40240, AT2G40510,
AT2G40580, AT2G41130, AT2G41150, AT2G41270, AT2G41475, AT2G41570, AT2G41610, AT2G41790, AT2G41990, AT2G42030, AT2G42050, AT2G42130, AT2G42140, AT2G42190, AT2G42270, AT2G42360, AT2G42370, AT2G42650, AT2G42885, AT2G42955, AT2G42990, AT2G43030, AT2G43255, AT2G43280, AT2G43371,
AT2G43490, AT2G43700, AT2G43932, AT2G43990, AT2G44120, AT2G44360, AT2G44730, AT2G44735, AT2G45020, AT2G45530, AT2G45730, AT2G46150, AT2G46550, AT2G46560, AT2G46600, AT2G46662, AT2G46670, AT2G47050, AT2G47120, AT2G47150, AT2G47830, AT2G48000, AT2G48060, AT3G01085, AT3G01260,
AT3G01300, AT3G01430, AT3G01560, AT3G01790, AT3G02030, AT3G02080, AT3G02510, AT3G02650, AT3G03030, AT3G03240, AT3G03440, AT3G03790, AT3G03880, AT3G03890, AT3G04130, AT3G04310, AT3G04350, AT3G04390, AT3G04854, AT3G05050, AT3G05150, AT3G05220, AT3G05327, AT3G05390, AT3G05415,
AT3G05670, AT3G05675, AT3G05810, AT3G05830, AT3G06090, AT3G06330, AT3G06630, AT3G06920, AT3G06980, AT3G07070, AT3G07140, AT3G07230, AT3G07550, AT3G07670, AT3G07690, AT3G08505, AT3G08930, AT3G08960, AT3G09000, AT3G09032, AT3G09080, AT3G09250, AT3G09375, AT3G10290, AT3G10320,
AT3G10405, AT3G10430, AT3G10460, AT3G11160, AT3G11230, AT3G11310, AT3G11450, AT3G11470, AT3G11773, AT3G11780, AT3G11800, AT3G11810, AT3G11920, AT3G12170, AT3G12260, AT3G12460, AT3G12940, AT3G13061, AT3G13270, AT3G13280, AT3G13430, AT3G13500, AT3G13662, AT3G13740, AT3G13760,
AT3G13930, AT3G13940, AT3G13990, AT3G14030, AT3G14170, AT3G14190, AT3G14205, AT3G14260, AT3G14700, AT3G14830, AT3G14880, AT3G14920, AT3G14970, AT3G15220, AT3G15300, AT3G15600, AT3G15770, AT3G15900, AT3G16020, AT3G16120, AT3G16175, AT3G16350, AT3G16670, AT3G16780, AT3G17160,
AT3G17430, AT3G17500, AT3G17900, AT3G18170, AT3G18300, AT3G18350, AT3G18760, AT3G19240, AT3G19360, AT3G19370, AT3G19550, AT3G19663, AT3G19890, AT3G19895, AT3G19910, AT3G20010, AT3G20170, AT3G20280, AT3G20720, AT3G20790, AT3G21040, AT3G21330, AT3G21390, AT3G21460, AT3G21481,
AT3G21540, AT3G21710, AT3G22210, AT3G22240, AT3G22270, AT3G22430, AT3G22470, AT3G22550, AT3G22750, AT3G22770, AT3G22968, AT3G22970, AT3G23080, AT3G23350, AT3G23480, AT3G23600, AT3G23840, AT3G23860, AT3G23900, AT3G23950, AT3G23970, AT3G24080, AT3G24093, AT3G24190, AT3G24360,
AT3G24690, AT3G25280, AT3G25290, AT3G25805, AT3G25880, AT3G26430, AT3G26480, AT3G26486, AT3G26490, AT3G26511, AT3G26560, AT3G26561, AT3G26590, AT3G26720, AT3G26730, AT3G26782, AT3G26934, AT3G27230, AT3G27360, AT3G27410, AT3G27425, AT3G27550, AT3G27968, AT3G27970, AT3G28153,
AT3G28160, AT3G28190, AT3G28216, AT3G28220, AT3G28295, AT3G28412, AT3G28420, AT3G28510, AT3G28540, AT3G28560, AT3G28580, AT3G28705, AT3G28830, AT3G28955, AT3G29000, AT3G29040, AT3G29070, AT3G29075, AT3G29120, AT3G29205, AT3G29255, AT3G29577, AT3G29578, AT3G29620, AT3G29639,
AT3G29644, AT3G29660, AT3G29740, AT3G29755, AT3G29772, AT3G29788, AT3G30170, AT3G30190, AT3G30213, AT3G30250, AT3G30320, AT3G30360, AT3G30380, AT3G30570, AT3G30582, AT3G30685, AT3G30705, AT3G30708, AT3G30716, AT3G30718, AT3G30742, AT3G30745, AT3G30805, AT3G30821, AT3G30839,
AT3G30843, AT3G30867, AT3G31310, AT3G31373, AT3G31930, AT3G32021, AT3G32310, AT3G32360, AT3G32385, AT3G32387, AT3G32975, AT3G32980, AT3G33030, AT3G33055, AT3G33058, AT3G33072, AT3G33074, AT3G33082, AT3G33121, AT3G33130, AT3G33133, AT3G33166, AT3G33169, AT3G33201, AT3G41761,
AT3G41768, AT3G41979, AT3G42160, AT3G42174, AT3G42190, AT3G42200, AT3G42206, AT3G42245, AT3G42256, AT3G42316, AT3G42380, AT3G42386, AT3G42440, AT3G42626, AT3G42645, AT3G42714, AT3G42796, AT3G42806, AT3G42810, AT3G42820, AT3G42850, AT3G42900, AT3G43170, AT3G43200, AT3G43240,
AT3G43357, AT3G43444, AT3G43684, AT3G43723, AT3G43740, AT3G43826, AT3G43830, AT3G43832, AT3G43863, AT3G43955, AT3G44035, AT3G44070, AT3G44080, AT3G44100, AT3G44270, AT3G44330, AT3G44400, AT3G44410, AT3G44425, AT3G44620, AT3G44690, AT3G44713, AT3G44793, AT3G44810, AT3G44980,
AT3G45190, AT3G45220, AT3G45242, AT3G45270, AT3G45446, AT3G45560, AT3G45580, AT3G45740, AT3G45900, AT3G46110, AT3G46260, AT3G46340, AT3G46370, AT3G46400, AT3G46840, AT3G46920, AT3G47160, AT3G47200, AT3G47250, AT3G48185, AT3G48195, AT3G48209, AT3G48210, AT3G48640, AT3G48820,
AT3G48860, AT3G48960, AT3G49050, AT3G49060, AT3G49440, AT3G49490, AT3G49601, AT3G49725, AT3G49790, AT3G49910, AT3G49960, AT3G50022, AT3G50180, AT3G50300, AT3G50337, AT3G50550, AT3G50560, AT3G50590, AT3G50690, AT3G50755, AT3G50990, AT3G51050, AT3G51171, AT3G51250, AT3G51325,
AT3G51350, AT3G51450, AT3G51470, AT3G51990, AT3G52050, AT3G52060, AT3G52105, AT3G52210, AT3G52302, AT3G52570, AT3G52680, AT3G52980, AT3G53040, AT3G53310, AT3G53470, AT3G53840, AT3G54060, AT3G54290, AT3G54802, AT3G54823, AT3G54910, AT3G54925, AT3G55020, AT3G55240, AT3G55940,
AT3G56080, AT3G56360, AT3G57100, AT3G57160, AT3G57340, AT3G57760, AT3G57820, AT3G57880, AT3G57940, AT3G58030, AT3G58320, AT3G58390, AT3G58400, AT3G58510, AT3G58660, AT3G59230, AT3G59470, AT3G59480, AT3G59940, AT3G60110, AT3G60450, AT3G60860, AT3G60897, AT3G61100, AT3G61320,
AT3G61389, AT3G61700, AT3G62060, AT3G62360, AT3G62550, AT3G62580, AT3G63050, AT3G63095, AT3G63230, AT4G00070, AT4G00232, AT4G00238, AT4G00250, AT4G00305, AT4G00420, AT4G00880, AT4G00980, AT4G01000, AT4G01140, AT4G01270, AT4G01455, AT4G01515, AT4G01516, AT4G01640, AT4G01760,
AT4G01960, AT4G02210, AT4G02300, AT4G02317, AT4G02580, AT4G02655, AT4G02910, AT4G03038, AT4G03063, AT4G03130, AT4G03260, AT4G03420, AT4G03480, AT4G03660, AT4G03700, AT4G03732, AT4G03790, AT4G03816, AT4G03830, AT4G03870, AT4G03950, AT4G03965, AT4G04077, AT4G04110, AT4G04140,
AT4G04150, AT4G04170, AT4G04255, AT4G04260, AT4G04290, AT4G04293, AT4G04315, AT4G04316, AT4G04392, AT4G04480, AT4G04630, AT4G04635, AT4G04655, AT4G04957, AT4G04972, AT4G05070, AT4G05160, AT4G05250, AT4G05490, AT4G05588, AT4G05591, AT4G05592, AT4G05594, AT4G05620, AT4G05635,
AT4G06477, AT4G06493, AT4G06521, AT4G06547, AT4G06548, AT4G06549, AT4G06556, AT4G06565, AT4G06597, AT4G06613, AT4G06614, AT4G06630, AT4G06654, AT4G06660, AT4G06672, AT4G06700, AT4G06708, AT4G06710, AT4G06718, AT4G07530, AT4G07583, AT4G07605, AT4G07713, AT4G07806, AT4G07896
